Set: Socioeconomic Factors
Species: Homo sapiens
Database: Harmonizome dataset dbGAP Gene-Trait Associations
Description: disease cluster belonging to disease group other (Genetic Association Database)
Set type: trait
Association: gene-trait associations curated from genetic association studies
Measurement: genetic association by data aggregation from genome-wide association and other genetic association studies

Genes (35):
LINC02145 EVC2 GFRA1 PLD5 CCNJL CYP2A7P1 RBFOX1 LINC02880 SLC9A9 ZNF329 PTPRT CFAP299 PRKN RAP1GAP LINC01205 GLI3 GDF10 RORA SGCZ ITGBL1 EGFLAM RGS6 POU6F2 SOS2 ZFPM2
FHAD1 ABCC3 COL18A1 ETV6 OCA2 CLCA2 CTHRC1 FAM114A1 ABLIM3 CLSTN2
